# nonsyndromic aplasia cutis congenita

Organism: Danio rerio
Source: Alliance of Genome Resources disease annotations
Evidence codes: IEA electronic annotation

A skin disease characterized by localized areas of missing skin that resemble ulcers or oopen wounds in new borns and that has material basis in heterozygous mutation in the BMS1 gene on chromosome 10q11.

Associated genes (1):
- bms1 (BMS1 ribosome biogenesis factor): implicated via orthology, IEA based on BMS1 (Hsa)

Identifier: DOID:0080661
Synonyms: BMS1-RELATED CONDITION
Parent terms: is a ectodermal dysplasia
